cryptorchidism
Mus musculus, Alliance of Genome Resources disease annotations

A developmental defect in which a TESTIS or both TESTES failed to descend from high in the ABDOMEN to the bottom of the SCROTUM. Testicular descent is essential to normal SPERMATOGENESIS which requires temperature lower than the BODY TEMPERATURE. Cryptorchidism can be subclassified by the location of the maldescended testis.

Identifier: DOID:11383
Synonyms: Abdominal Cryptorchidism; Bilateral Cryptorchidism; Cryptorchidism, Unilateral Or Bilateral; Cryptorchism; Inguinal Cryptorchidism; Undescended Testes
Parent terms: is a disorder of sexual development; is a testicular disease
Child terms with annotated genes: 3MC syndrome 2 (1); frontonasal dysplasia 2 (1)
Evidence codes: IEA electronic annotation; TAS traceable author statement

Associated genes (22):
- Adamts16 (ADAM metallopeptidase with thrombospondin type 1 motif 16): implicated via orthology, IEA based on Adamts16 (Rno)
- Akp3 (alkaline phosphatase 3, intestine, not Mn requiring): implicated via orthology, IEA based on PHO8 (Sce)
- Alpi (alkaline phosphatase, intestinal): implicated via orthology, IEA based on PHO8 (Sce)
- Alpl (alkaline phosphatase, liver/bone/kidney): implicated via orthology, IEA based on PHO8 (Sce)
- Alppl2 (alkaline phosphatase, placental-like 2): implicated via orthology, IEA based on PHO8 (Sce)
- Anxa5 (annexin A5): marker via orthology, IEA based on Anxa5 (Rno)
- Ar (androgen receptor): implicated via orthology, IEA based on AR (Hsa)
- Casp3 (caspase 3): marker via orthology, IEA based on Casp3 (Rno)
- Esr1 (estrogen receptor 1 (alpha)): marker via orthology, IEA based on Esr1 (Rno)
- Fas (Fas cell surface death receptor): marker via orthology, IEA based on Fas (Rno)
- Gata4 (GATA binding protein 4): implicated via orthology, IEA based on GATA4 (Hsa)
- Gfer (growth factor, augmenter of liver regeneration): marker via orthology, IEA based on Gfer (Rno)
- Hoxd13 (homeobox D13): implicated via orthology, IEA based on HOXD13 (Hsa)
- Hsf1 (heat shock factor 1): marker via orthology, IEA based on Hsf1 (Rno)
- Htra2 (HtrA serine peptidase 2): marker via orthology, IEA based on Htra2 (Rno)
- Igf1r (insulin-like growth factor I receptor): marker via orthology, IEA based on Igf1r (Rno)
- Insl3 (insulin-like 3): implicated, TAS (Insl3<tm1Par>) PMID:10391220; TAS (Insl3<tm1Imad>) PMID:10319319 | implicated via orthology, IEA based on INSL3 (Hsa)
- Kdm5a (lysine demethylase 5A): marker via orthology, IEA based on Kdm5a (Rno)
- Ngf (nerve growth factor): marker via orthology, IEA based on Ngf (Rno)
- Rxfp2 (relaxin/insulin-like family peptide receptor 2): implicated via orthology, IEA based on RXFP2 (Hsa)
- Sts (steroid sulfatase): marker via orthology, IEA based on Sts (Rno)
- Syne2 (spectrin repeat containing, nuclear envelope 2): implicated via orthology, IEA based on Syne2 (Rno)

Further genes annotated to more specific terms (2):
Alx4 Colec11
